Organism: Homo sapiens
Source: Harmonizome dataset TargetScan Predicted Nonconserved microRNA Targets
Set type: microRNA
Association: target gene-microRNA associations predicted using nonconserved miRNA seed sequences
Measurement: association by computational motif search

Genes (516):
ZNF37A, SLC47A1, CHCHD4, ATP10D, ECM2, NAP1L2, UBE2D1, COG8, TBCK, CENPV, TOMM22, DOCK9, GBE1, SIRAL2, LINC02909, ANKRD34A, TYW2, SNX32, UBE2F, NCBP1, CHI3L2, LEFTY1, NFATC1, MISP, CDKL5,
REG1B, FBXL14, UPK1B, DNAH6, TKT, DENND11, KCTD7, TPK1, CCNL2, ATP6V0D2, PDF, OTUD3, USP32, VPS35L, RETREG3, ATXN7L1, UVSSA, LINC01565, FBXW5, LAPTM5, FRG2, CIT, TARP, PRKACG, RHPN2,
FRG2C, CAV3, ADK, VAV2, CFAP57, NR5A1, L2HGDH, NWD1, WDTC1, SETBP1, ECHDC2, ZBTB44, PDE8A, MMP2, ALS2, SLC25A24, SLC41A3, NLE1, PVALB, ABTB1, CGREF1, PLEKHA1, ICAM4, CLEC12B, TUBB6,
KCNN4, NKAPD1, LHFPL1, RAD9A, CKAP5, GPR55, ZCCHC7, SLC5A10, SHOC2, C1orf115, KATNB1, C18orf63, GPR35, CHCHD6, AARS2, TMEM252, CNGB1, CIDEB, TPP1, MYH7B, UBASH3B, TATDN2, ABHD15, NPC1L1, ONECUT2,
STAM, SLC37A4, FCRL1, SUSD5, TFAP2E, GCAT, CNGA2, SERPINH1, EPHA10, KRT82, CDK10, PATL1, MYOM3, WNK1, ADH1B, CARD9, MID2, F2R, LAT2, CRELD1, CAP2, LINC01465, RAP1GAP, MGAT4B, SIGLECL1,
ARHGEF4, LIAT1, VCPKMT, SNX29, FIZ1, PAN3, FOXK2, FBXO22, SYN1, FMO2, SCIMP, SPICE1, UPK1A, USH1C, ZSCAN18, MAP3K14, STAT2, FCHSD2, ADRA1D, MAK16, ARB2A, SRGAP2, RABL6, STPG4, ZNF576,
DDX18, MILR1, SPNS3, CHAF1A, NLRX1, UPK3BL1, CSHL1, USP40, ABHD14B, MOSMO, SYT12, CTRB2, SRCIN1, AGPAT1, UROC1, ZFP82, FAM8A1, FOXL1, RFX2, KCNJ5, ZNF282, MRPL49, CETN1, LINC03042, PUF60,
CMTM4, GANAB, PCDH1, BEGAIN, BTNL3, FRMD1, CSH1, HCAR1, SLC2A10, SRP19, SPRN, MPEG1, TPM3, IL17A, MMP14, PDLIM4, TGM4, ATG9A, USP48, GPRASP1, ABCA5, GSTCD, LINC01588, ZNF250, ID3,
PPIE, OAS2, ZNF594, CDK16, C1orf216, ACTR3, ZNF586, MVB12B, SLC27A1, IFT80, PIP4P1, TECPR1, ERF, CNTNAP1, NSD2, WFIKKN2, STARD4, SLA, NICN1, THRB, NCAPH, PHLPP1, MUC12, EVC, RTN4RL1,
ZNFX1, C1QTNF7, USP33, ZNF792, CT45A5, SALL2, HS3ST3A1, BATF2, TTC36, LFNG, SORBS2, RAB2B, MRE11, ZNF346, UBA52, TMEM120A, MMP19, ALDH3B2, SP2, ALPL, MAZ, NHS, ALDH7A1, RCOR3, CBX5,
CYP4X1, PDCD2, DSTYK, SCNN1G, NAIF1, GINS2, LARP6, GOSR2, MS4A3, DTWD2, PLA2G4D, INAVA, ST3GAL5, METAP1D, MSR1, CYB5R5, TDP2, SACK1C, ZNF578, STIL, VSTM2L, TTL, CLRN3, TM7SF3, CALHM1,
FBLN1, EEF1A1, PIGR, PEAK1, GRID1, NOXRED1, MPP7, YPEL1, ARMCX5-GPRASP2, HCP5, GPRASP2, CD300LD-AS1, HEY1, PTPN18, FOXP3, HEPACAM, RXRB, SSH2, KCNQ5, RAB3GAP1, PPP1R1A, PDZD7, BIN3, DHRSX, OLIG1,
COL8A2, ARHGEF38, FCRL5, ACOT12, HOXD8, LINC02872, TMEM18, PCOLCE2, APH1B, RFT1, POLR2J3, FAM13C, SHISA9, WDR81, APBB1IP, SYNPO2, ICOSLG, SLC25A23, DDX10, CLEC4M, CD5L, EYS, ATM, HMOX1, CLIC6,
PKD2, KRTAP25-1, AK3, ZSCAN2, HYCC1, RAPGEF5, VPS72, GATA5, PLA2G2F, CLBA1, CEACAM7, CHST11, SUMO1, BDKRB2, WDR91, HMOX2, EOGT, GORAB, PPP1R15B, ISM2, SLC35C1, HDLBP, IKZF4, HECA, CSRP1,
COPZ1, GPR158, SPRING1, TRAF1, RIMS2, CYP4B1, CDHR1, SOST, RGS16, ZNF622, GGA3, ESRP2, ANKLE2, GANC, GABRG2, PUM2, ERP29, ZIK1, GPHA2, IFT22, TMEM168, ZDHHC19, ALDOC, SHFL, TVP23A,
ERBB2, DNAJC3, MOG, CLVS1, ELOA, CEP85, SMC5, PCSK5, PPP2R2C, FECH, OPRM1, HEY2, RIN3, KY, CEND1, SPATA18, CASQ2, FKBP1A, CHRNA6, ADM2, EXOSC2, MAGT1, CHRNG, BET1L, SP7,
UBIAD1, TP53INP2, SGCA, EXOSC6, STAT6, SETD1B, WAPL, S100PBP, PROK1, CCDC34, KRT74, EPB41L4B, ARHGEF39, ZNF800, RARA, UNC80, CTSE, SYT15, LAMA4, HERC3, SNPH, POC1A, ETV5, ADCYAP1, HENMT1,
SDR16C5, IFNL1, CCDC33, ARHGEF2, OCM2, VAV1, DHCR24, PCDH19, RPA1, RALGPS1, PRKAG1, BZW2, MSANTD1, LRRK2, TEAD2, FAM153A, TOMM6, TNFRSF19, DIAPH1, NPAS1, SHMT2, UTP14A, PATE2, MAP2K6, EPB41L5,
GGA2, TMEM167A, KANK3, LRRFIP1, ST7L, CDC14B, ADAM17, TRPM5, EYA4, RAB30, PRSS50, USP44, ARAF, ZNF641, ACSM5, CPNE4, IRS2, NOP10, NUDT16, TWNK, HOXA7, CYP26B1, KIF21A, UNC13B, CRB2,
DSC1, HMCES, CACNB1, SLN, KCNK5, HSBP1, OCM, LRRC46, BCL2, TBC1D22A, P3H4, EDNRA, SLC25A21, NUDT13, ZNF774, ZC3H12A, DBH, CPN2, GOLGB1, GSTM3, TACO1, GATB, LCLAT1, MTCP1, SEMA4A,
SH3PXD2B, ASIC4, ABCG2, RUFY4, FTSJ1, C16orf89, CYTH3, HSPA12B, CFAP263, DCAF6, CALB2, MUC1, KAZN, KCNC2, FYB1, PKHD1

Set: hsa-miR-3127-5p
Link: http://www.targetscan.org/cgi-bin/targetscan/vert_70/targetscan.cgi?mirg=hsa-miR-3127-5p
